Organism: Xenopus tropicalis
Source: Alliance of Genome Resources disease annotations
Evidence codes: IEA electronic annotation

Associated genes (1):
- rpgrip1 (RPGR interacting protein 1): implicated via orthology, IEA based on RPGRIP1 (Hsa), Rpgrip1 (Mmu)

Disease: Leber congenital amaurosis 6
A Leber congenital amaurosis that is characterized by early photophobia, hypermetropia less than +7 diopters, and visual acuity in the range of 20/400 to count fingers and has material basis in mutation in the RPGRIP1 gene on chromosome 14q11.
Identifier: DOID:0110329
Synonyms: LCA6
Parent terms: is a autosomal recessive disease; is a Leber congenital amaurosis
